Organism: Macaca mulatta
Source: Gene Ontology annotations
Aspect: biological process
Evidence codes: IBA biological aspect of ancestor

Genes annotated directly (1):
- CD70 (CD70 molecule): involved in, IBA

GO term: adaptive immune memory response involving T cells and B cells
An immune response mediated by reactivated memory T cells and B cells and directed against a previously encountered antigen, being quicker and quantitatively better compared with the primary response.
Identifier: GO:0090717
Parent terms: is a adaptive immune response based on somatic recombination of immune receptors built from immunoglobulin superfamily domains; is a adaptive immune memory response
